Organism: Homo sapiens
Source: KEA3, BioGRID 2021 library
Content: binding partners from BioGRID

Interacting proteins (46):
A4GALT A4GNT APP BAG6 BLM BMP7 CD247 CDC7 CDK1 CDK14 CDK16 CDK20 CENPL CKS1B CPSF1 DEPDC1 FAM217B FBXO7 FCGR3B HEXIM1 HNRNPL HSP90AA1 IFT172 IFT38 IFT88
IL1R1 KATNIP LARP7 LSM14B MAK MAPK1 MGC39584 MNAT1 MSI2 NIN NR0B2 NUP188 PSMC6 PSMD1 RPTOR SLC35A1 SMAD1 SMYD2 SPTAN1 TP53 VCP

Kinase: ICK (ciliogenesis associated kinase 1)
